Phenotype: decreased protein localization to mitochondrial outer membrane
Species: Schizosaccharomyces pombe
Database: PomBase single-locus phenotype annotations
Description: A cell phenotype observed in the vegetative growth phase of the life cycle in which the localization of a protein to the mitochondrial outer membrane is decreased.
Identifier: FYPO:0007600
Synonyms: decreased protein localisation to mitochondrial outer membrane; decreased protein localization to mitochondrial outer membrane during vegetative growth; decreased protein localization to mitochondrion outer membrane; reduced protein localization to mitochondrial outer membrane
Parent terms: is a abnormal protein localization to mitochondrion

Genes whose perturbation gives this phenotype (1):
- yta4 (ATPase Msp1): yta4(AA) (amino_acid_mutation, Overexpression, microscopy) PMID:37590302
